REL (Homo sapiens): relations recorded in MSigDB transcription factor motif sets

REL controls expression of ABI3; ACAN; ACTN1; ACTN3; AKT1S1; AKT2; ALG6; AMOTL1; AP1G2; APBA1; APPL1; ARHGAP5; ARHGEF2; ARPC2; BAZ2B; BCL3; BCL6B; BIRC3; BLCAP; BMP2K; C1QL1; CACNG3; CALCOCO1; CASKIN1; CASKIN2.
REL controls expression of CCDC107; CCL20; CCL5; CCM2L; CCN2; CD69; CD70; CD74; CD86; CDC14A; CDC42SE1; CDK6; CHD4; CHD6; CLCN2; CLDN5; CLOCK; CNKSR1; COL11A2; COL16A1; COQ8B; CREB1; CSF1R; CSF2RB; CTDSP1.
REL controls expression of CTDSPL2; CUEDC1; CXCL10; CXCL11; CXCR5; CYB5A; CYLD; CYP2D6; DCLK1; DDR1; DOCK4; DUSP6; E2F3; EBF1; EHD1; EHF; EIF4A2; EIF4G1; EIF5A; ELAVL4; ENO3; ERN1; ETV1; FAM43B; FGF1.
REL controls expression of FGF12; FLOT1; FOXS1; FTHL17; FUT7; G3BP1; GADD45B; GATA4; GDPD5; GNAO1; GNG4; GNGT2; GPBP1; GPM6A; GREM1; GRK5; HCST; HGF; HIVEP1; HNRNPR; HTR3B; ICAM1 [PMID 23114885]; IER3; IER5; IFNB1.
REL controls expression of IGDCC3; IKZF3; IL13; IL17C; IL1RAPL1; IL27; IL2RA; ITPKC; JAK3; KANSL1L; KAT7; KCNN2; KLK9; KRT36; KY; LAMA1; LINC01138; LIX1L; LRCH1; LRRC1; LTB; MADCAM1; MAML2; MAP3K8; MAP4.
REL controls expression of MAPK6; MED13; MIA; MIDEAS; MIR17HG; MITF; MLLT11; MLLT6; MMP9; MOB3C; MSC; MSX1; NDUFB9; NFAT5; NFKB2; NFKBIA; NFKBID; NLK; NR2F2; NXPH4; OLIG3; ORAI1; PAN2; PARP8; PCBP4.
REL controls expression of PCDH10; PCDH12; PCSK2; PFN1; PIK3R3; PLXNB1; PNKD; POGK; POU2F3; PPP1R13B; PRDM12; PTGES; PURG; RAB34; RANBP10; RAP2C; RAPH1; RASGRP4; RASSF2; RBMS1; RELB; RFX5; RIMS2; RIN2; RNF43.
REL controls expression of RPL23A; RPS19; RPS6KA4; RRAS; S100A10; S1PR2; SDC4; SEC63; SH2B3; SIN3A; SIX4; SIX5; SLAMF8; SLC12A2; SLC16A6; SLC30A3; SLC44A1; SLC6A12; SMOC1; SMPD3; SMYD2; SOS1; SOX10; SOX3; SOX5.
REL controls expression of SPTB; STAT6; STC2; STX19; STX4; TACC1; TAFAZZIN; TATDN1; TBC1D17; TCEA2; TCF7L2; TFE3; TIAL1; TLX1; TLX3; TNFRSF1B; TNFRSF9; TNFSF15; TNFSF18; TNIP1; TP53; TP63; TPM3; TRAF4; TRIB2.
REL controls expression of TRIM47; TSEN54; TSLP; TSNAXIP1; TSPEAR; TUBGCP4; TUT1; UBD; UBE2D3; UBE2H; UPF2; VEZF1; WNT10A; WNT10B; WNT4; WRAP53; WRN; YWHAQ; YWHAZ; ZBTB5; ZDHHC8; ZEB1; ZFAND3; ZFHX3; ZIC4.
REL controls expression of ZNF593; ZSCAN29.
REL has its expression controlled by AHR; EGR4; ELF1; IRF2; MYOD1; POU2F1; RELA; RUNX1; RUNX2; SP1; SREBF1; ZIC2; ZIC3.